Set: hsa-miR-4495
Species: Homo sapiens
Database: Harmonizome dataset TargetScan Predicted Conserved microRNA Targets
Link: http://www.targetscan.org/cgi-bin/targetscan/vert_70/targetscan.cgi?mirg=hsa-miR-4495
Set type: microRNA
Association: target gene-microRNA associations predicted using conserved miRNA seed sequences
Measurement: association by computational motif search

Genes (872):
NRDE2 ABRA RAD17 CARF RBM26 TFAP2B GPR173 TPM4 TCAIM GABPA SLC16A14 MAP3K21 VAT1L DNAJC27 PRR23A RERG CNTN3 PTPN9 DMGDH CAST KLHL20 SPRYD7 PATL1 LRRTM2 PPP1R12A
ADM IFT57 TMEM33 HLCS YAF2 THAP1 CPEB3 SLC2A13 MAP3K4 SLC7A11 ADAMTS7 ACRBP PLS3 KMT2C SLC1A3 ICMT EPHA3 SRRM5 RERE NMD3 AMFR RFC3 CDH2 SUZ12 NUDCD2
HSPA13 RAB3GAP2 SNX16 CYRIA ZNRF3 PTAR1 FRMD4A MPRIP C1orf105 PMP22 KAT2B UFD1 ADPGK PPP4R2 NRBF2 BRD10 APAF1 RBAK TULP3 PCLO RBM12B PLCH1 NTNG1 PCDHB5 AFTPH
PNPT1 GFM2 DDR2 DACH1 TSNAX ETNK1 ANKHD1 THBS2 SKIL SCN9A DLGAP1 RHOB BCL2 SYPL1 CNTN4 RNF185 INO80D HERC1 SNX29 RBM15B ATP2B3 VTA1 ELOVL5 ZBTB6 MB21D2
UGDH H3-5 NPM3 BNIP3L CDIN1 LEPR MYL12B ABHD13 ARHGAP15 TMEM181 SYNPO2 AP4E1 SLCO4C1 OBI1 PARP8 HEY2 SATB2 SRSF7 TNPO1 SLC35F4 THSD7A NRF1 MTMR6 GANC BORA
JMJD1C EIF5A2 PIEZO2 FAF2 COMMD3-BMI1 LGI1 NAP1L1 SIRAL1 PAFAH1B1 UST NT5E SLMAP RAB18 WDR44 CYFIP2 LIN7C BMI1 NR0B1 PRKAR2B MEIS2 PARD6B ATP11C SAV1 MPV17L TLL2
PTMA KIF20B CRTC3 FGF18 EIF4A1 C14orf39 SLC12A6 DSG2 TPD52 RIPOR2 CNTLN ZCCHC10 CMTM6 MED1 PCK1 UQCC1 LRRC17 FXR1 FILIP1L ANKRD26 BACH1 SH2B3 TSHZ2 SFRP1 STX2
ELAVL1 TBPL1 TBC1D12 MTTP NXT2 PDZRN3 PAPPA KLF3 USP48 SPAG8 SLC25A4 ATXN1 NOTCH3 XPO1 CAMK2G SLC30A5 LOX DNAAF9 PDCD10 TENT4B ABL1 TNFSF4 NIPSNAP2 PLEKHM3 MACF1
COL9A3 TBC1D8B HELZ SNRK ZMYM2 SEC61A2 NLGN1 SLC25A26 C5orf47 MYO16 LARP1B RNF145 TIMP2 IRS2 ETF1 SETD7 PPP4R3A BTG1 EIF1AX LPGAT1 SNX9 IL1RAPL2 INTS13 CTCF SUPT16H
SMARCAD1 MICOS10 ELAVL2 ARK2N SGMS2 STRIP1 CAT ASB15 RAC1 SETD6 SDAD1 PPARGC1B LSM12 DUSP8 SUB1 EYA2 RAB21 MBTD1 SIX1 RECK THBS1 FAP CPEB1 SEC22A ADSS2
NEDD4L LMLN PRRG1 DMXL1 TNC ANKRD28 ALDH1L2 SMAD5 RNF111 KLHL15 PTBP2 PSD3 SCYL2 ITGB8 AFF4 IGFBP5 PHC3 HILPDA GATA4 WDR82 HEPH PLS1 CREB5 OGT PLPPR4
PHLPP1 CXCL14 ZNF503 EAF1 SCARA5 NCOA3 EPB41 KLF13 C8orf44-SGK3 N4BP2 TOMM70 DPY19L1 DPY30 TENM3 MED12L SGK3 S100PBP ZNF281 TFDP1 XRN1 DESI1 CTDSP1 EVI5 FNIP1 CTDSPL2
BCL11A PMEPA1 TMCC1 RAB32 BTF3L4 CELF1 PAG1 PAX6 ANKRD17 TRAPPC8 CBX5 SEC22C SMURF1 LGALSL SNAI1 NAMPT GPRIN3 APC SLC12A2 MEF2C ACTR2 ANKRD37 CYP24A1 GPR12 SOCS1
ZNF662 TRAPPC3 RANBP2 EPG5 CREG2 LAMTOR1 HEATR5A CEP350 EP300 RBBP6 POP1 AZIN1 TMX1 FAM110B MAB21L1 HOXB3 ORMDL1 JPH4 CIP2A JPH1 TMED5 ATRX TUBGCP3 ZFY TNKS2
ADK STK4 ORC2 UPRT PGCKA1 PDE6D SFRP2 TTPA CSRNP2 MIDEAS FOXP1 DNAJA2 CELF2 MKRN3 SLC35F3 LARGE1 VIP TMEM215 PRICKLE2 BAIAP2 CORO2A TIA1 TMEM178A KPNA4 SMCHD1
ZFHX3 ING1 SMC5 DNAJC24 SOX12 RPE GLDC COX11 ADAMTS19 TRPC1 HDAC5 HECA FILIP1 CLCC1 GALNT7 TMEM198 UBE2R2 USP15 EED COG5 PPP3R1 ZBTB47 ZCCHC8 CAPS TPP2
SLC16A2 RGMB EPC2 ST6GALNAC3 CCNK ELAVL3 SH3PXD2A FHIP2A ITGB1 SNX10 GRK5 PGK2 CTTNBP2NL SMAD1 GLG1 MTREX TBC1D15 TMEM47 ERBIN WAC TOB2 SLC7A10 NDEL1 HAPLN1 ZDHHC17
AKAP5 ZNF207 H3-3B TRIM23 PLCB3 ZDHHC20 PLPP3 MTDH CD55 LCLAT1 TTC39A PTPN12 RGS7BP ARHGAP29 TMEM183A SRRM1 ATRN DNAJC10 SURF4 PTPDC1 ESRP2 FGFR1 WWP1 WDR7 MATR3
IDH1 STK17B HCN1 OVOL1 VCP BDNF SMNDC1 MID2 PCGF3 RTN1 ASXL1 FOXP2 SAMD4A HYCC1 BDP1 IGF1R ALG9 STX17 SLC23A2 E2F7 EYA1 STX7 SEL1L3 PAX9 MBTPS2
UNC5C CUL5 ACAP2 OTP ITSN1 HNRNPUL2 RIMBP2 ARHGAP5 DDIT4 RRAD GLUD1 GNG10 PHTF2 KIAA1549L VPS26B DNAJC25-GNG10 DLGAP4 FAM167A HAUS5 RIOX2 TCF7L2 ASB4 SCN2A PIP4K2A DCX
APP NXPH1 TMED10 PAWR KCNK10 ZBTB8A CPNE8 GLUD2 LHX6 KTN1 GNAO1 MTMR2 NUCKS1 CAAP1 IGF1 PDE8A KLHL24 GCNT2 GATA6 ENPEP USP49 DICER1 ZFHX4 CPM IRF4
PTER DORIP1 NHS PNKD STYX PIRT PAX3 CRISPLD1 TMEM170B C2CD2 GPCPD1 RASD1 SSBP2 FBXO33 ADAM9 FNDC3A LAMP2 JMY ARID4B PGM1 MR1 CHD1 LMBR1L ID4 MAP10
ESCO1 SLC6A15 IRX4 RRAS2 STOX2 ANKRD12 ERBB4 RBFOX1 NR3C1 RAVER2 RAB8A SS18L1 ZCCHC3 CCDC43 CYB561 MBOAT1 MARCHF1 ITGA2 EML1 PRELID3B KLHL28 GALNT4 CACNA1D POC1B-GALNT4 RASGEF1A
RAD23B PPARGC1A KIF3A CCNT2 TBC1D10B ZFX MAP3K1 CLDN11 DCAF5 OSBPL8 GLIS3 LATS2 NTM TTBK1 NUDT12 TM9SF3 MAN1A2 EOGT ZNF516 SRCIN1 SETDB2 NRXN3 DLL4 PAM GSKIP
SP3 SMARCC1 COPS2 ZNF831 LNPK EXTL2 THSD4 GNA13 RBM5 BUB3 PPP6R3 CASK PLCB4 PLCG1 SNX6 ACVR2B PDSS2 ARMC8 PTCH1 MCF2L SRD5A3 RASSF10 MYH11 RPRD1B RASSF4
PIGN SMAP1 ACER3 G3BP2 DPH6 FOXN2 TOX ADRA2A PAX8 UBN2 LIMCH1 FAM199X ERLIN1 WASHC4 RUNX1 PAPOLG CAMTA1 NRXN1 PBRM1 SERTAD2 BCL2L11 PTGFRN PGM3 PCDH11Y GPATCH8
RANBP9 RC3H1 SEC62 SLC38A4 TCF4 STAG2 LRCH2 PCDH11X HMGB3 GPR85 PHF13 ARHGAP26 C9orf72 CHD9 GJA1 CAPN7 MTX3 FAM217B FAR1 SH3KBP1 RABL3 SEMA6D RAP1B DLGAP2 VPS13C
CERS6 DSTYK HOOK3 SIK3 PYROXD1 EPB41L1 LRFN2 TRIL FZD2 SLC12A5 KCNJ2 GALNT2 SMG1 AP2A1 POU4F2 B3GNT5 VAT1 PPP2R2A KAT6B PLEKHO2 THAP12 TMOD2 THRB TNRC6B FAM133A
ENAH KATNBL1 ZEB2 LARP1 AFF3 EIF5 DPYSL3 SACK1F NFIB KLHL5 MEGF9 HYCC2 IKZF2 PTP4A1 MYOCD RFX7 RIMS1 GFPT1 FZD3 SRGAP3 PCDH17 KCNMA1 RNF122 NADK RARG
MYO10 CACHD1 FYRD1 ELMO1 PLPP6 ZBTB34 TDG ZNF248 ZNF148 CEP44 CREB1 PLPP5 MACC1 ARL4C SLC22A5 PEG10 NEGR1 SFXN1 SLC25A30 LIN54 WWC3 SNX33 UNC5D TSPAN2 LYSMD3
FAM13A TMEM245 SLC25A36 HDAC4 MAP3K2 LMNB2 PPP2R3A GDNF ZBTB10 SSH2 NFAT5 HDAC2 FBXO45 SMAD4 RTKN2 LPP NECAP1 ZYG11B FKBP5 MAF DCUN1D3 GPC6 NUFIP2 STAG3L4 RRM2B
GABRB2 TRPS1 POU2F1 TRIM33 USP37 CDC42EP3 DLG1 NHSL3 NR1D2 NOL4L HIPK2 MAFG AMOTL1 BRWD1 STRBP CALU PHF14 PARVA TNRC6C KLF9 RAB11FIP1 PHACTR2 ZBED4 KDM5A FOXK2
RUNDC3B MMAA GID4 SLC35F1 IPMK FBXL20 KIF3B YOD1 SHANK2 YTHDF3 FNDC3B ARMH3 SAMD8 CREBZF GSK3B TENM4 SYNRG SEC23IP MAP3K13 ZNF275 PPM1B OSTM1 RBMS1 PIP4K2B FLVCR1
PRPF40A LPCAT2 AAK1 EIF4EBP2 C1orf21 NR5A2 PIGK PRTG PLXNA1 ST8SIA1 PGAP1 RIC3 AGO4 APPL1 ELK4 TAOK1 LSAMP KPNA1 EPB41L5 QKI MID1 MTCL2 PDK3 CXADR ACVR2A
CREBRF RPRD1A DCP2 ZNF518A DCP1A WDR36 BLTP3A RAB27B B4GALT5 KRAS SDK2 PLEKHA6 RBMS3 LYPD6 EXPH5 CLSPN NCS1 ZNF507 VHL DIO2 CLMN APBB2
